Organism: Candida albicans SC5314
Source: Gene Ontology annotations
Aspect: biological process
Evidence codes: IBA biological aspect of ancestor; IMP mutant phenotype

Genes annotated directly (2):
- HSP104 (chaperone ATPase): acts upstream of or within, IMP PMID:22635920 | involved in, IBA
- HSP21 (Hsp21p): acts upstream of or within, IMP PMID:22685587

GO term: cellular heat acclimation
Any process that increases heat tolerance of a cell in response to high temperatures.
Identifier: GO:0070370
Synonyms: cellular thermotolerance
Parent terms: is a heat acclimation; is a cellular response to heat
